Organism: Homo sapiens
Source: singleCellBase
Tissue: Embryos

Markers, PMID 29520097 (3):
CXCR4, FOXA2, HHEX

Cell type: Endoderm cells, Embryos
Papers: An accurate and robust imputation method scImpute for single-cell RNA-seq data
